neuroectodermal tumor
Homo sapiens, Harmonizome dataset DISEASES Text-mining Gene-Disease Association Evidence Scores

Set type: disease
Association: gene-disease associations from automated text-mining of biomedical literature
Measurement: association by text-mining

Genes (469):
SDHB, SDHD, SDHC, GAST, SST, SHH, ENO2, PRL, SYP, CHGA, PTCH1, MEN1, SDHAF2, PGLS, EWSR1, CD99, PPP1R12A, TMEM127, SDHA, GLI1, SMO, RET, SUFU, TP53, PPY,
FLI1, POMC, MYCN, GFAP, VIP, TRH, NF1, KCTD11, CALCA, OTX2, NES, ATOH1, GLI2, SSTR2, B3GAT1, NCAM1, SMARCB1, PROM1, GCG, ASCL1, PTCH2, IGF1, CTNNB1, NOTCH1, ATP12A,
ATP4A, GHRH, INS, NGF, GRP, MTOR, ZIC1, PDGFRA, HIC1, SSTR5, TIMM8B, MGMT, AIP, SDHAF1, SMUG1, MYC, FANCL, NTS, INSM1, NGFR, AKT1, MSI1, EPAS1, CCND1, NOTCH2,
KLK8, NOTCH2NLA, PTEN, CCK, MAP2, CENPV, DRD2, SSTR1, EGFR, ERBB2, CASP8, PTPRC, FSTL5, SAG, MYOG, EGLN1, DDX3X, RBFOX3, PCNA, RASSF1, AXIN1, NKAPD1, SNED1, CCND2, BMI1,
MAX, CD34, KRT20, NTRK3, CDKN1A, SOX2, PTH, PPM1D, IGF1R, SSR2, ADGRF3, ERBB4, ARHGAP36, CWC27, HPDL, BARHL1, MB, HRAS, REST, SSTR4, RPH3AL, SSTR3, MIB1, CNTN5, KCTD21,
GLYCTK, ZZEF1, NOCT, PRDM13, GDF7, CDKN2A, FGF2, DMBT1, KMT2B, CRH, CASP3, MDM2, ZMYM3, HDAC9, GLI3, ERBB3, BMP4, IRS1, RB1, PTHLH, SRP72, GNRH1, MLANA, IDH1, CREBZF,
FAXDC2, ZNF367, BIRC5, SFRP1, ALPG, ALPP, IGF2, ALPL, MYOD1, NAP1L1, SSR1, KDM6A, AVP, TG, MXI1, STAT3, OR4C12, NUMBL, KRT7, CHGB, OTX1, FUT4, HGFAC, SMARCA4, MET,
CCAR1, WT1, RPS6KB1, TOP1, SRRM4, SOX4, ALG9, C9orf78, VEGFA, TMEM108, TGIF2, MKI67, NRBP2, KCTD6, CDKN1B, AGO2, KDM6B, KIF1B, SLITRK3, CLDN6, NTF3, HES1, HRH2, TNFSF10, TNC,
NEO1, OLIG2, IDH2, DICER1, DDC, GRM4, ESR1, AFP, DAXX, CALB2, COXFA4L2, IL13RA2, NEUROD1, PARP1, BCOR, CDH1, SAMD3, DES, BSG, GRIN3B, SCTR, PTTG1, PAX2, MYCL, APC2,
MCRIP2, SCG2, ZNF638, MELK, NKX2-1, BAX, ANKRD12, ZIC4, CDK6, FAM131B, OVCA2, NEUROD2, EZH2, NPS, ATRX, AURKA, NHLH1, GRIK4, TH, FH, TICAM2, DPYSL3, PAX3, SOX10, EGLN3,
AKNA, HIF3A, MCM9, FGF1, MAP4, DIS3L, DAPK1, DNMT3B, NMB, PAX8, UBE2J1, BCL2L1, GRPR, DNAJC10, NECTIN3, SLITRK2, PAX6, MED14, DPH1, SPINT2, MIR183, BRD4, NF2, NMBR, PLEKHG3,
TUBG2, GPS2, ZNF157, DNTT, TSC2, NKX2-2, STAT2, PIK3CA, TIMP3, KDM7A, ELAVL2, PYGM, GSK3B, ENO1, PCGF2, GNAS, MMP2, CADPS, FBXW10, INA, LINC00207, JKAMP, CCNB1, HNF4A, GAS7,
SLITRK4, ZIC2, GFI1B, SLITRK5, NEURL1, CDK4, MAPT, TAC1, TNFRSF10D, ZIC5, ITGA2, H3-3B, H3-3A, TTF1, TRHR, SMARCD2, TGFB1, BTRC, LIFR, ZIC3, FOXG1, NEUROD4, CFLAR, PPP2R1B, MXD4,
PIH1D2, NEUROG1, TP73, LCK, CD44, PIDD1, SCG5, ARID1A, SIM1, BCL2, SMAD4, ASPM, WIF1, HBA2, DOCK6, EN1, MMP9, IL2, KIAA1549, PMS2, SMS, TERT, APPBP2, ADCYAP1, BHLHE23,
VIM, SOX9, DKK1, GNRH2, FREM3, NME6, S100P, RWDD3, CRX, MNT, YAP1, VHL, SLITRK6, PHF19, LYAR, GLUL, RAC1, TUBG1, ANXA5, MTA1, ARHGAP20, MXD3, BACC1, SAP18, GRIN2D,
F13B, ESR2, RPL30, PDYN, NPY, KLF10, WNT1, SRC, UBE2G1, MSH6, GAGE1, ZNF521, CDKN2C, DDX42, STC1, NNAT, PROS1, CCM2, NEFM, MPRIP, TYRO3, PRKAR1A, MNX1, MYL4, HK2,
PCGF1, IGFBP6, ZBTB18, MRGPRX2, FASLG, H3-7, DKK2, NIBAN1, FOS, KIF3A, SCYL1, KRT8, RASSF5, KCNH5, IHH, PAX7, DDX1, HEY1, RPS20, COX4I2, HNRNPAB, JAG1, JAG2, RAC3, NAP1L4,
GHRL, GAGE12I, PNMT, KCNH7, GAL, B2M, ABCA8, BCORL1, ABCG2, MAP1B, KCNA1, PBRM1, OXA1L, TACC3, SHC1, GDNF, NELL2, IGFBP3, BCCIP, MXD1, MAGEA1, HBA1, NFIA, GADD45A, CCNB3,
CD68, LIN28B, PDGFB, FOXF1, FNDC3A, ADGRG2, IGFBP2, CTCF, RBM14, TGDS, BCL2L11, RNF7, CDH2, FADD, SCRT1, PCDHGA10, GRIK1, PRLR, THBS4
